ZBTB46 (zinc finger and BTB domain containing 46)
Homo sapiens, ChEA3, Enrichr query co-occurrence library

Content: the 300 genes that most often appear with the factor in gene lists submitted for enrichment analysis

Co-occurring genes (299):
NCOA3, PXDN, PTP4A3, FOS, EGR1, BHLHE40, DDR2, DLEC1, CHD6, SOX4, LRIG1, PDGFB, CELSR1, HOOK2, AURKB, EGR2, PLXND1, LFNG, FOSL2, TNS1, SPRY4, COL4A2, ZMIZ1, THBS1, CEBPB,
TINAGL1, PHLDB1, PLAU, SMAD7, ANKRD33B, HHAT, COL5A1, NOTCH1, DPYSL2, MAFB, PDPK1, FOXO1, CAVIN1, ZFP36L1, ANK1, FGFR1, SERPINB8, ICAM1, PLPPR3, PMEPA1, COL18A1, SEMA6A, PRXL2A, VSIG2, ATP2B4,
NAV2, LMNA, BACH2, TNC, TNFAIP3, CACNA1A, CCND2, ID2, NRP1, EPAS1, PFKFB3, TRAF3, HELZ2, APOE, IRF8, NFIL3, SULF2, MN1, DBN1, HECA, KLF4, TGM2, ERRFI1, TRIB1, SMIM29,
FSCN1, PKN1, ABCA1, ITM2C, MGLL, FADS1, DUSP5, HOOK1, COL4A1, ZCCHC24, LPAR1, CBFA2T3, CHST15, KIF21B, CEBPA, ETS1, RPS6KA2, FRMD4A, MRTFA, SGK1, EFNA2, JAG1, MMP9, SMAD3, PCDHB16,
CDKN1A, IGFBP5, BMF, NES, PRKCB, MYO1B, ZFHX3, SOCS2, GPC1, TTYH3, EBF1, PTGER4, RAPGEF3, CBX7, FLNC, DNPEP, TSPAN33, CCL2, GADD45B, FURIN, PODXL, NDRG1, HEG1, LITAF, SH3PXD2A,
ITGA9, GAS7, MEF2C, SYT7, POLR1G, NAV1, SOCS1, DUSP12, NEXN, EFNB2, TNFAIP2, DUSP6, GRB10, TIMP3, BTG2, CRIP2, JAZF1, IER3, ID3, SLC44A2, DOCK9, LAMA5, EMP1, GC, EGFL7,
ID1, MYC, EEF1A2, CXCL10, FAM20C, JUP, TCF7L2, PPP1R16B, NFATC2, FGFR3, MAFF, SNN, CCND1, TRPM2, IGFBP3, KLF6, SERPINE2, MYLK, RGL1, ICOSLG, NFKB1, LRRC32, MAP3K8, DLL1, HBEGF,
S100A10, MOGAT3, ATF3, B3GNT2, GSN, TSPAN9, AKAP12, ADAM19, DPYSL3, TIMP2, TRIB2, IL6ST, JUNB, TPPP, LIMCH1, VASH1, GPRC5C, GPSM1, HIP1, IGF1R, CDKN1C, UNC5B, JDP2, PLEC, IKZF1,
KCNQ2, FGD5, TNS3, ACTN1, NRXN2, PDE2A, PREX1, SLC39A8, DHRS3, BCL9L, C1D, CASZ1, NELL2, NFIA, ADM, MCF2L, SMPD3, CPEB4, COLEC11, CAV1, CADM1, SPHK1, TXNIP, FZR1, AHNAK,
FZD9, COL6A1, SYNGR1, HHEX, STMN3, ENG, IRF1, SERPINE1, LMO2, DNMT3B, STAT1, ZEB2, CAMTA1, NFIX, VCL, PDZD2, PPP1R15A, PDGFA, RORA, IL1R1, GASK1B, PALM, FLT1, COL1A1, NOTCH3,
CTIF, SBK1, CGNL1, KDR, CXXC5, FLNB, ATXN1, ENPP2, CRIM1, CHD7, PGF, LHFPL2, NID1, FANCA, CRISPLD2, TPM1, LIF, AXL, SORBS2, PRDM1, EFR3B, TGFBI, NOL4L, PLXNA2, SMAD6,
VCAN, JAK2, CAMK1D, PLXDC2, DAB2IP, THBD, DDIT4, SRCAP, MTSS1, CXCR4, CXCL12, DUSP4, NREP, PLTP, SPRED2, SOCS3, NR2F2, PLPP3, SLCO3A1, SEMA3F, KCNH4, LONP1, SEMA7A, KIF26A
